mitochondrial processing peptidase complex
Canis lupus familiaris, Gene Ontology annotations

A protein complex consisting of a regulatory subunit (alpha-MPP) and a catalytic subunit (beta-MPP) that catalyzes the release of N-terminal targeting peptides from precursor proteins imported into the mitochondrion.

Identifier: GO:0017087
Parent terms: is a mitochondrial protein-containing complex; is a endopeptidase complex; part of mitochondrial matrix
Aspect: cellular component
Evidence codes: IBA biological aspect of ancestor

Genes annotated directly (3):
- PMPCB (peptidase, mitochondrial processing subunit beta): part of, IBA
- UQCRC1 (ubiquinol-cytochrome c reductase core protein 1): part of, IBA
- PMPCA (peptidase, mitochondrial processing subunit alpha): part of, IBA
